Organism: Homo sapiens
Source: Enrichr library Rummagene signatures
Set type: gene sets mined from supplementary tables of open-access papers
Resource: https://rummagene.com/

Labelled up (427):
ABCE1 ABHD14A ABRACL ACAA2 ACADM ACAT1 ACO1 ACTB ADH5 ADK AEBP2 AHCY AK2 AK4 AK4P3 ALCAM ALDH18A1 ALDH6A1 ALG8 ANKRD28 ANP32E ANXA1 ANXA7 AP2B1 AP3S1
APOOL APPL1 ARCN1 AREG ARL8B ARV1 ASB9 ASH2L ATIC ATP5F1B ATXN1 AXL B3GLCT B3GNT7 BCAT1 BCL6B BEX3 BLTP3A BLTP3B BLZF1 BRCA2 BRIP1 BTF3L4 BUB1B BZW1
BZW2 CACYBP CALCOCO2 CALU CANX CAPZA1 CASP2 CASP6 CAT CCDC181 CCND2 CCNDBP1 CCNE2 CCNG1 CCNH CCT2 CCT8 CD38 CD96 CDCA7 CDCA7L CDKN3 CENPH CENPK CENPM
CENPS CENPS-CORT CENPW CEP20 CERS2 CLEC9A CLGN CLSPN CNBP CNOT9 CNRIP1 COMT COPS3 COPS5 COQ3 CPA3 CPVL CRYGD CSF3R CSNK2A2 CST7 CTNNAL1 DARS1 DDX10 DENND10
DENND10P1 DENND1B DEPDC7 DGKE DHFR DHFR2 DHRS7 DLD DOCK5 DPAGT1 DPYSL2 DRAM1 DRC8 DTL DUT DYNC2LI1 EAF2 EFTUD2 EGR1 EIF2A ELANE ELOVL1 EOGT EPGN EPRS1
EREG ERLIN1 ERO1A ERP44 ETAA1 EVI2B EXOSC3 EXOSC5 FABP5 FABP5P3 FAM171B FAM76A FANCG FARSB FEZ2 FKBP11 FNDC3B FOSL1 FRA10AC1 FSTL1 FUCA2 GALNT14 GANAB GAPDH GFPT1
GHITM GLO1 GLRX3 GMPR GNAI3 GNB4 GNG5 GNG5B GPI GPN1 GSTM1 GSTM5 HBS1L HEBP1 HNRNPA2B1 HNRNPK HNRNPU HPRT1 HPS3 HSBP1 HSP90AA1 HSP90AA4P HSPA5 HSPD1 HTATSF1
IARS2 IDNK IGFBP7 IGLL1 IGLL5 IMPDH1 INIP IPO11 IPO5 IRAK3 ITM2A JAK3 JPT2 KCNQ5 KIT KLHL5 KLRG1 KNTC1 LATS2 LCP1 LDHA LDHB LIPA LRPPRC LSM5
LTA4H LYPLA1 MAK16 MAP3K8 MAP7D3 MAPK1IP1L MAPRE1 MCM10 MCM2 MCM3 MCM4 MCM6 MCM7 MCTP1 MCTP2 MECR MEST METAP1 METTL1 METTL25 MGST1 MIDEAS MIMS2 MIX23 MLLT3
MMGT1 MOB1A MORN2 MPI MPO MRPL3 MRPS22 MRPS9 MS4A2 MS4A3 MSN MSRB3 MT1X MT2A MTHFD1 MTHFD2 MTIF2 MTMR6 MTPAP MYB NAMPT NASP NBR1 NDUFAB1 NEK3
NFIC NIPSNAP3A NIPSNAP3B NMI NNT NOG NQO1 NR6A1 NRSN2 NT5DC1 NT5DC2 NUCB2 NUP155 NUP188 NUP93 OAT OGFOD1 OGFRL1 PAFAH1B2 PAICS PARP1 PCLAF PDCD4 PDE6D PDIA4
PDIA6 PDK1 PELO PFKL PGAM1 PGAM4 PGK1 PGM2 PHGDH PHKB PJA1 PKM PLAC8 PLD1 PLEK PLEKHA3 PLOD1 PLOD2 POLR3F PON2 PPA1 PPM1H PPP1CB PPP1CC PRDX3
PRKAR2B PRPS2 PRSS21 PSMD12 PSMD14 PTK2 PTPN11 RAB3D RAB7A RABEPK RABL3 RAD23B RDX REXO5 RHOBTB1 RIT1 RMND5A RNASE2 RNASE3 RPA1 RPUSD2 RUVBL1 SDCBP SEC22B SELL
SEPTIN7 SERPINB1 SETMAR SFXN4 SHCBP1 SINHCAF SKAP1 SKAP2 SKIL SLC25A1 SLC29A2 SLC35F2 SLC38A5 SLC39A6 SLC39A8 SLC9D1 SLCO3A1 SMARCA1 SMIM10L1 SMPDL3B SMS SMU1 SNAPIN SNRPD3 SNTB1
SNX2 SORD SORL1 SPCS2 SRGN SRP72 SRPRB ST3GAL6 STMN1 STRADB STT3A STXBP3 SUMO3 TAPT1 TARS1 TBK1 TBL3 TENT5A TESMIN TEX9 TFEC TFRC TM7SF3 TMBIM6 TMED2
TMEM106B TMEM123 TMEM14B TMEM14C TMEM14DP TMEM14EP TMEM163 TMEM230 TMEM33 TMX1 TNFSF13B TOP2B TOR1AIP1 TPI1 TPM3 TPSAB1 TPSB2 TRAM1 TRAM2 TRH TRIM59 TUBA1B TYMS UBA5 UBA6
UBE2J1 UCK2 UCP2 UGGT2 UHRF1 USO1 VDAC1 VIM VLDLR VMP1 VPREB1 VPS35 VWA5A WDR41 XRCC6 YES1 YWHAE ZEB2 ZNF410 ZNF426 ZNF451 ZNF486 ZNF506 ZNF679 ZNF722
ZNF735 ZW10

Set: PMC5884424-NIHMS74384-supplement-Supplementary Table 10.Xlsx-Deg GMP Vs MLP up-Unnamed 0
Study: PMC5884424
